microRNA set: MEF2A
Species: Homo sapiens
Database: miEAA, miRTarBase mature

microRNAs (8):
hsa-miR-21-5p, hsa-miR-335-5p, hsa-miR-30a-3p, hsa-miR-19b-3p, hsa-miR-155-5p, hsa-miR-19a-3p, hsa-miR-132-3p, hsa-miR-1-3p
